# Liver Neoplasms

Organism: Homo sapiens
Source: miEAA, HMDD precursor

microRNAs (59):
hsa-let-7a-5p, hsa-let-7b, hsa-let-7i, hsa-mir-10b, hsa-mir-122, hsa-mir-126, hsa-mir-1307, hsa-mir-132, hsa-mir-133b, hsa-mir-141, hsa-mir-142, hsa-mir-143, hsa-mir-146a, hsa-mir-148b, hsa-mir-155, hsa-mir-15b, hsa-mir-182, hsa-mir-18a, hsa-mir-191, hsa-mir-196a-2, hsa-mir-200a, hsa-mir-200b, hsa-mir-200c, hsa-mir-21, hsa-mir-210,
hsa-mir-214, hsa-mir-216a, hsa-mir-22, hsa-mir-221, hsa-mir-222, hsa-mir-223, hsa-mir-224, hsa-mir-23a, hsa-mir-24-1, hsa-mir-24-2, hsa-mir-27b, hsa-mir-29a, hsa-mir-29c, hsa-mir-30a, hsa-mir-31, hsa-mir-33a, hsa-mir-34a, hsa-mir-34c, hsa-mir-372, hsa-mir-373, hsa-mir-375, hsa-mir-378a, hsa-mir-429, hsa-mir-433, hsa-mir-449a,
hsa-mir-449b, hsa-mir-451a, hsa-mir-486-1, hsa-mir-491, hsa-mir-506, hsa-mir-525, hsa-mir-612, hsa-mir-629, hsa-mir-9500
